Organism: Mus musculus
Source: Enrichr library TargetScan microRNA 2017
Set type: predicted targets of a microRNA
Resource: http://www.targetscan.org/

Genes (1648):
Sgcd, Ctdspl2, Sepsecs, Gpr20, Trim44, Wdr17, Fam199x, Cdc42ep2, Trip11, Pof1b, Mpped2, Mtmr9, Sema4c, Atp2a2, Lpo, Procr, Fgf23, Mdga1, Iyd, Golga2, Per2, Foxj2, Tmem132d, Pax8, Wnt5a,
TMEM189-UBE2V1, Snx30, Zdhhc5, Tbc1d22a, Ksr1, Fzd4, Sufu, Lancl1, Smim15, Adamts15, Ipo9, Cttnbp2nl, Ppil1, Hsp90aa1, Samd4b, Nr3c1, Rgs9bp, Sorl1, Klf8, S2bpcox16, C3ORF70, Prkacb, Srsf6, Arid5b, Ank1,
Dcun1d2, WASHC2C, Bmp7, Wars2, Vps37a, Trmt10c, Bhlhe40, Pml, Isca2, Ctcf, Ptbp3, Trp53inp2, Kdm1b, Dact3, Hprt1, Zdhhc20, Crebrf, Dazap2, Akr1d1, Map3k4, Gpr3, Gmds, Eef2, Abhd12, TVP23C-CDRT4,
Dhx40, Peak1, Trim66, Sec14l3, Glb1l2, Foxp4, Usp13, Slc25a4, Opn1mw, Cx3cl1, Rprml, Ubxn7, Slc39a11, Saysd1, Commd9, Lrp4, Ipcef1, Tmem94, Ikbip, Camk2d, Vsig10, Hdc, Zcchc2, Gda, Bloc1s2,
Stx1b, Nxpe3, Map3k2, Arrdc2, Prpf38b, Skp1, Nrn1, Tmed9, Rybp, Nus1, Aff3, Klhl34, Gnb5, Ldb3, Asf1b, Cacnb2, Rapgef5, Pdxk, Wdr25, Fgfr3, Nhlrc2, Prrg4, Dcaf10, ZNF213, Alx4,
Sh3kbp1, Mlst8, Als2, Sgcb, Rps6kl1, Sv2b, Usp7, Entrep2, Asb1, Vapa, Cdh23, Lrrtm3, Ippk, Msantd3, Nfasc, Taf5, Mdm4, Efhc2, FAM209B, Fstl1, Srrm1, Zmat1, Col4a4, Rab8b, Nlrc5,
G6pc2, Slc36a1, Hcn1, Add2, Mtr, Spsb2, Smim12, Kcnj2, Depdc1b, Wfdc2, Mrs2, Fstl4, Txlnb, Unc5d, Slc38a1, Hint3, Kdm2a, Pcdhb12, Rassf5, Mlf2, Ldaf1, Igdcc3, Stard13, Dzip3, Btbd7,
Kcna3, Plekhf2, Sh3glb1, Slit1, Tusc2, Hpcal4, Ank2, Inpp5b, Zfp664, Klf17, Il17rd, Shisa6, Serpine2, Cd5, Vwa3a, C2ORF88, ZSCAN31, Hpse, Slc2a3, Mrps16, Sclt1, Rims4, Ero1b, Pkdcc, Ikzf4,
Larp4, Shisa7, Fam168b, Slc25a15, Lad1, Bcl7a, Cd2, Ncmap, Atg2b, Sertm1, ZNF671, Slc25a17, Fbrs, Phka1, Rab11fip4, Prxl2b, Pabpc5, Ide, Prss23, Map3k5, Igf2, TRIM6-TRIM34, Caprin1, Tox, Tomm34,
Mpzl2, Rit1, Rab31, Usp49, Mapk12, Trim55, Cyp1b1, ZNF80, Trim34a, Ablim3, Tuft1, Arhgef12, Slc6a17, Septin8, Gpr155, Apbb2, Septin11, Hsdl1, Bcl2l11, Aplf, Git2, Smcr8, Bex2, Sar1a, Camsap1,
Nsf, Arsj, Rrp7a, Gys1, Pclo, Tnn, Bmp10, Ube3a, Il16, Zfp106, Arnt, Ltn1, Col19a1, Furin, Bahcc1, Adam22, Enc1, Rab8a, St8sia4, Tmem37, Sdsl, Nedd4, Krt6b, Ncbp1, Lrrc32,
Nhlh1, Nono, Spcs3, Tanc2, Sox9, Dnase2a, Bdnf, D630045J12Rik, BTN3A1, Arhgef33, Pex3, Hipk2, Mrtfa, Pin4, Slc5a3, Uqcr10, Ccdc24, Cdh6, Rp1l1, Nf2, Tex38, Rnf145, Tmem129, Fat3, Nhej1,
Pja2, Dmxl2, Sh3bp5l, Rab27b, Ptgfr, Crk, C7ORF73, Ubtf, Klk7, Prkca, Faxc, Usp37, Mrpl30, Shroom4, Lgi4, Hspa12b, Slc6a2, Zfp697, Pex12, C6ORF89, Dyrk1a, Cbx7, Mef2d, Oser1, Gdf2,
Rbm47, Rbm15b, Megf9, Arrb1, Kif1a, Chchd10, Gcc1, Mbp, Cox16, Fgd3, Tdrkh, ZNF469, Pkp4, Glra4, WASHC2A, Abi2, Ppm1a, Bub3, Kpna6, Btg2, Cdk6, Inf2, Arb2a, Tob2, Vsig4,
Pafah1b2, Papola, Mon2, Ky, Gpr161, C6ORF106, Cntn2, Marchf5, Ano5, Lrch4, Tcf7l2, Pcsk2, Stx2, Ssx2ip, Lrrc41, Bloc1s6, Uchl5, Mnat1, Ifnar2, LINC00598, Acbd5, E2f2, Sfxn5, Nucks1, Pag1,
Kpna4, Rasgef1c, Pdxp, Gpatch8, Mecp2, Itpripl2, Pm20d2, Ctso, Ptpn14, Snx18, Sestd1, Antxr2, ZNF275, Kcna7, Cxcr5, Fktn, Rbm33, Stat5b, Gpr156, Gm13377, Mllt3, Pbx1, Smad2, Tmem236, Zbtb6,
Chd9, Scarf2, Ccnj, Grm6, Exoc5, Tcf4, Loxhd1, Gnpnat1, Agap3, Ppargc1b, Arhgap39, Ccdc97, Vgll3, Chl1, Evi5, Dph3, Tldc2, Pdcd6ip, Crlf3, Ist1, Stat3, Atm, Cxcl13, Arpp19, C8ORF58,
Slitrk4, Maea, Pa2g4, Strn, Slk, Slc71a2, Usp29, Sh3gl2, Dlg3, Wdr33, Zeb2, Prpf4b, Ppp3cb, Herc6, Sfxn2, Nxph3, Xpo4, Gabrp, Dlc1, Aff2, Klrd1, Rassf4, Gatad2b, Nrg1, Xxylt1,
Arhgap5, Tmem260, Wscd2, Rspo1, Hmga2, Zzz3, Lypd6, Tet3, Ccdc117, Adamtsl3, Brap, Il10ra, Capstert, Shc3, Mob1b, Gabbr2, Zkscan3, Hs2st1, Tnfaip2, Ccdc70, Snx24, Clxn, Tafa4, Hoxc4, Aldh1a2,
Rapgef1, Lrch1, Ptgs2, Tmem50a, Usp43, Map3k3, Csrnp3, Tmem263, Clec4a2, Tmcc3, Cdh17, Atp6v1c1, Zdbf2, Klhl13, Ca13, Klhdc1, Usp15, Vps13d, Dennd1a, Ntrk3, Acbd3, Ednra, Atp11c, Zfp654, Sh2d4a,
Nipal3, Prickle2, Ugt2b5, Lratd1, Lrp8, Slc11a2, Phf21a, Bcl2, Pip4p1, Slc6a4, Dars2, Picalm, Cfap97, Nptx1, Slc2a13, Shmt1, Uhmk1, Tspan5, Ntrk2, Dusp8, Slc12a6, Kdm7a, Bhlhb9, Kdelr2, Klhl25,
Havcr2, Tmx3, Pex7, Surf6, Scn5a, Birc6, Rprd1b, Mturn, Rnf182, Hmgn1, Epha3, Otulin, Slc19a1, Cish, Vps13a, Kctd21, Kl, Nup62cl, Eeig2, Fn3krp, Gabarapl1, Pisd, Zcchc14, Gpx8, Zkscan1,
Spry2, Slc24a4, Sgsm1, Epop, Asb8, Tmem163, Gnat1, Rpe, Zxdc, SNHG28, Fam120b, Trdmt1, Cnksr2, Rab11fip5, Desi1, Hoxa10, Mrgprx2, Lpin1, Uggt1, Tspan11, Xkrx, Chic1, Ebf1, Ralbp1, Pgap2,
Itgb1bp1, Fbxo32, Cytip, Stx11, Gpx5, Gpr107, Sytl4, Tshr, Sanbr, Sptssa, Slc17a4, Tasor2, Tmigd1, Ncbp3, Chchd7, Zdhhc15, Chn1, Apoc2, Cdv3, Slc39a9, Pakap, Sbk1, Hspa12a, Rai14, Nrl,
UGT2B4, Cdc73, Epha4, B3galt6, Gjb2, Mkrn1, Nr1h2, Sox8, En2, Oprm1, Myd88, Ptpn20, Muc15, Lcor, Cdh19, C1ORF185, Terf2ip, Abhd13, Ltbp1, Rhot1, Ago4, Adora3, FAM218A, Ugdh, Arrdc1,
Lrrc8b, Chml, Bmf, Zfp418, Derl1, Pdk3, Nodal, Ice2, Paqr4, Fgf7, Traf3, Sox11, Zfp592, Taf4, Krt82, Rnf11, Cacng6, Phip, Csf2rb, Rpl27a, Gtpbp8, Polr1f, Ccnjl, Zfp652, Fut4,
Qki, Rbms2, Hjv, Reps1, Slc10a2, Zfp367, Nkiras1, Snn, Nhlh2, Uap1, Pnkd, Ak5, Fam13b, Poc1b, RNF103-CHMP3, Ldlrad4, Atosa, Dbt, Foxo3, Ddx46, Hoxa13, A1cf, Cdk15, Frmd6, Vash1,
Pptc7, Apeh, Pgap3, Tbc1d9, Timm13, C2ORF68, Mitf, Rapgef3, Cand1, Ptpn7, Camk2b, Triobp, Fbxo33, Naa16, Max, Dtna, Clmn, Itgb2, Dpysl5, Cdcp1, Slc25a44, Perp, Klf12, Dcc, Cd34,
Rhobtb1, Ralb, Rragd, Eif5, Tenm1, Rbak, Pomp, Map6d1, Ptprt, Fgf12, Trim7, Slc16a12, C1ORF21, Ube2o, Rbl1, Rph3a, Vit, Ogdhl, Pxylp1, Gfra1, Irs1, Ints5, Insig2, Lhx2, Mkln1,
Cpeb4, Abr, Rsad2, Kcnh8, Slc25a43, Stxbp5l, Spock2, Kcns1, Dtl, Prom1, Plxdc1, Mindy1, Tmed5, Cdh13, Ankrd22, Pacs2, Cd99l2, UTP14C, Fnbp1l, Zbed4, Hps6, Pgbd5, Elfn2, Snx27, Cdk19,
C16ORF52, Slc38a7, Epg5, Clip4, Tmem154, C1ORF115, Tent4a, Prom2, Tmem33, Spo11, Prkar1b, Mef2c, Lhpp, Usp46, Zswim6, C15ORF52, Gprin3, Igf1, C21ORF62, Hccs, Rcc2, Rala, Slc4a4, Ncoa3, Sap130,
Ube2d3, C6ORF47, C8ORF82, Grhl1, Cmklr1, Slc6a3, Bicral, Creld1, Rora, Kif1b, Tpmt, KRTAP9-8, Adat2, Ipo7, Cers3, Rnf169, Tsn, Dstyk, Setbp1, Vps37c, Bcl11a, Lgals8, Dlgap1, Dusp19, Trp53inp1,
Mapk1, Bltp3a, Zxda, Tmem182, Guf1, Hmgb1, Dhtkd1, Rbm27, ZNF793, Gspt1, Otub2, Adgrl1, Socs4, Chrna4, Septin3, Susd6, Rab6b, Ranbp10, Espnl, Carm1, Fam3c, Idi1, Gdap1, Septin7, Pnma8a,
Cmtr2, St3gal4, St8sia3, Fbxo28, Rpa2, Rnmt, Cyb5d1, Pcmtd1, Dtnbp1, Tbc1d30, Atp2c1, Grid1, Vat1, Zfp365, Fam81a, Trim29, Sspn, Arfgef2, Zbtb33, Wnt16, Zdhhc18, Gigyf1, Lrrc58, Mylk4, Atxn7l1,
Arhgap27, Atp11a, Pde11a, Amer2, C6ORF120, Naaladl2, Erc1, Aagab, Lnpk, C5ORF24, Tmem87b, Ccsap, Macrod2, Efna5, Cd164l2, Phactr2, Amigo2, Abra, Rictor, Pex2, Rps6ka6, Tm7sf2, Ssr1, Atxn3, Smad1,
Stxbp3, Acsl1, Ostm1, Sdad1, Oxr1, Slc6a20b, ZNF135, Tfdp2, Ccr4, Clspn, Sbf2, Gramd4, Zyg11b, Dmac1, Rcan1, Anks4b, Mms22l, Olig1, Rock2, Scaf8, Kcnn3, Crtc3, Sack1f, Gprc5b, Myoz3,
Syt4, Npr3, Lzts3, Smg1, Zfp704, FAM209A, Dixdc1, Tlk2, Snd1, Nfix, Lrrc20, Sncb, Slmap, Wasf2, Trim9, Arhgap44, Fbxl7, Nudcd1, Pogz, Efnb2, Vezf1, Peg3, Mfap1a, Aff1, Pelo,
Tprg1, Dync1i1, Kcp, Efcab3, Ksr2, Prkab2, Bbx, Fgfr1, Prdm15, Itgb3, Nadk, Osm, Fmo2, Baz1b, Ampd3, Fpgs, Cct7, Igsf3, Nudt16, Fmn1, Phox2a, Pou2f1, Runx2, Jade1, Stard8,
Myo5a, Bivm, Jchain, Col11a1, Dtwd2, Txnl4b, Dbndd2, Dnmt3a, Sptlc3, E2f6, Ice1, Rassf6, Stc2, Ripply3, Prrx1, Slco2b1, Prdx3, Prune1, Fam124a, Spata18, Slc5a2, Ak3, Nsun7, Tbc1d24, Scd1,
Rbm4, Slc34a3, Tmem161b, Ncdn, Wwc2, Thsd7a, Islr, Tox4, Atg4b, Aqr, Rps6ka5, Il11, Ndfip2, Kpna1, S100b, Chordc1, Tmsb4x, Ahcyl2, C15ORF54, Kif24, Kdm4a, Cul4b, Higd1a, Edar, Gins1,
Efcab14, Myocd, Ptp4a2, Sprn, Pdlim5, Chmp3, Eif4b, P4hb, Rsbn1, Klf10, Armc8, Kcnj1, Siglec1, Kit, Borcs6, Pank1, TAS2R3, Zbtb41, Papss2, Cisd1, Fsd1l, Nrep, Sde2, Fzd1, Alg2,
Cpne3, Ypel1, Sim2, Acvr2b, Pgap1, RPS10-NUDT3, Cox15, Rnf144a, Fam53c, Rcor3, Calcrl, Tpp2, Pabpc1l2a, Tex19.1, Plcxd3, Tor1aip2, Sapcd2, Pdik1l, Ppara, Tmem97, Otud4, Tmem179, Slc49a4, Ppp4r4, Ahdc1,
Cntnap2, Fubp1, Shtn1, Crim1, Gid4, Cacna1d, Mavs, Cd28, Zfx, Usp51, Mtmr3, Fbxl20, Rptor, Zfp37, Ptgs1, Mcu, Synpo2, Sv2a, Eri2, Eps15, Ndrg4, Mro, Specc1l, Tab3, Rnf144b,
Sox5, B9d1, Wsb1, TLX1NB, Kazn, Zpr1, Slc9a6, Rcor1, Celf3, Gabrb2, Tmem64, Gabrg1, Nusap1, Wwc1, Fhod3, Kctd5, Parva, Paip1, Gtpbp10, Map2k5, Ms4a15, Ppp1r9a, Ca5b, Ndufaf6, Shoc2,
Pde10a, Lox, Hoxb3, Ank, B3gnt5, Sh3bgrl2, Sost, Best2, Fap, Pacc1, ZNF154, Aff4, Prnd, C15ORF32, Hycc1, Gabra6, Erlec1, Asxl2, Reep5, Pmpcb, Shank2, Rfxap, Kcnab2, Pknox2, Ptpn11,
Fgd4, Abhd14b, Zfp629, Dus4l, Dock4, Ccr5, Hspb8, Agps, Tmem65, Ythdc2, Rps6ka3, Hlf, Mapk1ip1l, Ak2, Rpl15, Csnk1g1, Rbbp6, Cdca5, Ahctf1, Wnt10b, Chd2, Slc22a3, Kif21b, Tgoln2, Esr2,
Kif1c, Inpp5k, Kdr, AU040320, Scai, C5ORF63, ZFY, Zfyve27, Dnajb11, Mcc, Plxna3, Hoxa11, Cpb2, Syt2, Rpl31, Irak2, Ptchd4, Lgsn, Edn1, Ikzf2, Il22, Fhl5, Fbxw2, Dck, Zmynd11,
Secisbp2l, Naa25, Bod1, Scoc, Jrk, C12ORF56, Rfx7, Glipr2, Xrcc5, BTN2A1, N4bp1, Mtf1, Acvrl1, Rrm2b, Stx16, Fam117a, Mxd4, Trim39, Itprip, Rspo3, Dyrk2, Slc25a12, Stk35, Emb, Tspan18,
Nanos1, Trappc6b, C14ORF180, Jph2, Btg1, Erp44, Atp8b2, Clic6, Kctd2, Lmo4, Pts, Grip1, Zxdb, Klf13, Cep350, Tmod3, Myzap, Inpp4b, Bpnt2, Hspg2, Tjp1, Fndc3b, Adam19, Slc10a7, Tnrc6b,
Fam131b, Ypel5, Cldn16, Myo1b, Mars2, Efr3a, Ccn4, Katnal2, Ogn, Slc1a3, Lin7c, Cep63, Mob3c, Trim54, Wipi2, Cd164, Pdss2, Pmp2, Apol7a, Panx1, Incenp, Gria4, Wif1, Jmjd6, Ptafr,
Hephl1, Rad18, KIAA1211, Arl11, Nfrkb, Dnajc3, Nmt1, Cldn1, Osbpl8, Otud1, Nebl, Slc6a9, Itprid2, Nipsnap2, Nudt3, Aak1, Tex22, Ndc1, Ccpg1, Rbm20, Acacb, Scn3a, Upk1b, Nsd1, Cep170,
Dmp1, Hbs1l, Rpp30, Setd4, Chm, Vat1l, Inppl1, Zfp580, Kera, C3ORF18, Rgl2, Prima1, Nbeal1, Il7, Zbtb44, Sft2d3, Yipf6, Iqce, Tmem120b, Lhx8, Txndc16, Tmem200a, Lhfpl2, Agfg1, Ttc38,
Casr, Cd1d1, Il17ra, Phc2, Rps6ka2, Selenot, Pura, Nipal2, Cbx4, Anxa13, Agbl3, Plaa, Lrrc4, Celf5, Pgm2l1, Sphk1, Sema3g, Slc41a1, Cpsf6, Sp6, Kcnma1, Zc3h6, Bcl11b, Vstm4, Tbc1d5,
Eda, Ush2a, Xdh, Tlcd5, Fmnl3, Ahrr, Unc13b, Nefl, Zfp661, Epb41l5, Lrrtm4, Cstf2t, Gramd2a, Scarb2, Ncan, Stk4, Fam133b, Wdr43, Plekha2, Wnk1, Syt13, Slc16a9, Plekhm1, Pfkfb2, Isoc1,
Vamp2, Atg5, Gjc1, Btn2a2, Dcun1d5, Klf6, Ppip5k1, Ndor1, Brwd3, Srrm4, Ddx42, Ap1g1, Stimate, Rtn4rl1, Lypd6b, Aldh8a1, Ing1, KIAA1147, Ank3, Epha10, Ola1, Slc35f1, Zfp3, Eya1, Mipol1,
Tcfl5, Mdfic, Brwd1, Rnf43, Kcnmb4, Synj1, Rasd1, Ddhd1, Utp15, Plpp6, Anks3, Dclre1b, Tmem74, Slc12a5, Efna1, Ubn2, Pabpc4l, 2900026A02Rik, Rimkla, Zc3h12c, Tmx2, Impact, Pdp2, Rhou, Abcc5,
Tmpo, Rasal1, Haus2, Tef, Xylt1, Kcns2, Rnf111, Negr1, Tm2d3, Gpd2, Sox4, Kat14, Zcchc8, Fam234b, Med28, Mcts1, Dnm3, Rtp1, Anapc13, Tedc1, Sgms1, Nup54, Insr, Pcdhb7, Hsf5,
Thrb, Trim33, B4galt1, Iqub, Wtap, Prune2, Arfgef1, Gk, Lamp2, Elf2, Ube2k, Prr5l, Helz, Trp53, Fbxo36, Neurod6, Prelid2, Wnk3, Sh3pxd2a, Jmy, Egflam, Abcb11, LINC01565, Spry3, Vapb,
Mfrp, Septin6, Sdk1, Bcat1, Masp1, Plekhg1, Kctd20, Clec5a, Add3, Necap1, C12ORF76, Naa15, Ppat, Styx, Pcdhb3, Gnai1, Pigv, Crebzf, CYP2A7, Nectin4, Grhl2, Ubxn4, Hcn4, Pabpc1l2b, Rab37,
Fut9, Ccdc47, Pex6, Caln1, Camkk2, St8sia2, Fras1, Grik2, Polr2m, Sik3, Psd4, Ush1g, Samd5, Smad4, Arel1, HLA-DPA1, Ikzf1, Ube2v1, Alkbh8, Fam174b, Slc7a11, Foxk2, Kcnq3, Nr4a1, Cpd,
Crebl2, Zfp346, Med26, Slc22a23, Ephb1, Exoc6, Dsel, Arhgef7, Mecom, Clec1a, Map3k9, Cog3, Rag1, Smc2, Sema4f, Rnf103, Sema6a, Atmin, Pebp1, Ptger3, Atp2b2, Eif4e3, Six4, Vezt, C3ORF38,
Lin54, Rassf3, Fzd5, Nat1, Mcl1, Slc30a2, Shisal1, Hoxb13, Paip2, Trpc5, Pld2, Tbr1, Atp7b, Myo1d, Dennd1b, Abtb2, Szrd1, Brd1, Ccdc6, Fam221b, Crkl, Plekha4, Taok1, Mfhas1, C5ORF15,
Zfp507, Cab39l, Slco3a1, Cmpk1, Olfm3, Kcnk10, Ctc1, Mid1, Ywhaq, H6pd, Snrnp48, Zbtb21, Tmem39a, Ncam1, Mief1, Cggbp1, Dcaf5, Pik3r1, Wfikkn2, Skap1, Saxo6, Vangl2, Nkd1, Sult4a1, Ttc39c,
Il1rn, Sntb2, Rock1, Ccn2, Tcta, Rc3h1, Prtg, Efs, Slc9a9, Dync1li1, Necab1, Sox1, Dclk1, Slc31a1, Lpp, Prdm16, Pi4kb, Peli2, Gp5, Ctnna1, Phf2, Gli3, Tmem108, Spns2, Taf4b,
Bend4, Lman2l, Sec23b, Nfam1, Dcaf7, Fbxo10, Med12l, Iffo2, Ammecr1l, Bnc2, St7l, Atg16l1, Tigar, Sdhd, Vti1a, Ndst1, Ppp1r12b, Gpr37l1, Dgkg, Fmr1, Iqsec3, Cdrt4, Dcp2, Trarg1, Znfx1,
Casz1, St3gal2, Ttpa, Fosb, Fam20b, Syt6, Pdcd7, Traf6, Ing5, Nudt11, Lin28a, Cdc6, Pde5a, Klk10, CXORF38, Anxa4, Ttc5, Hltf, Phldb2, Grap, C8ORF46, Kcne3, Tmem245

Gene list: mmu-miR-3103
